Organism: Rattus norvegicus
Source: Reactome, Enrichment Map gene sets
Note: members projected from human orthologs

Genes (1):
- Gjb1 (gap junction protein, beta 1)

Pathway: Oligomerization of connexins into connexons
Identifier: 10184903
